microRNA set: growth factor binding (GO:0019838)
Species: Rattus norvegicus
Database: miEAA, GO Annotations indirect mature

microRNAs (16):
- rno-miR-99a-5p
- rno-miR-382-5p
- rno-miR-30e-5p
- rno-miR-130a-3p
- rno-miR-29a-3p
- rno-miR-30a-5p
- rno-miR-150-5p
- rno-miR-30b-5p
- rno-miR-193b-3p
- rno-miR-290
- rno-miR-30c-5p
- rno-miR-17-5p
- rno-miR-494-3p
- rno-miR-34a-3p
- rno-miR-203a-3p
- rno-miR-29b-3p
